ciliary membrane
Canis lupus familiaris, Gene Ontology annotations

The portion of the plasma membrane surrounding a cilium.

Identifier: GO:0060170
Synonyms: cilial membrane; cilium membrane
Parent terms: is a cell projection membrane; is a bounding membrane of organelle; part of cilium
Child terms with annotated genes: ciliary pocket membrane (3); photoreceptor outer segment membrane (14); non-motile cilium membrane (7); cone photoreceptor disc membrane (2)
Aspect: cellular component
Evidence codes: IBA biological aspect of ancestor; IEA electronic annotation

Genes annotated directly (1):
- GPR45 (G protein-coupled receptor 45): is active in, IEA

Genes annotated directly: located in, IEA (30):
PKD2, DRD5, UMOD, CNGA4, GPR157, BBS2, TMEM67, BBS5, CNGA2, FFAR4, MICALL1, DRD2, TTC8, SSTR3, PKD1L1, ARL6, LOC119868838, BBS4, BBS1, DRD1, BBS7, SCNN1A, SMO, EHD1, PKD2L1,
GPR88, GPR161, ADCY3, SNAP29, TMEM17

Genes annotated directly: is active in, IBA | located in, IEA (7):
- ARL13B (ADP ribosylation factor like GTPase 13B)
- BBIP1 (BBSome interacting protein 1)
- EFCAB7 (EF-hand calcium binding domain 7)
- EVC (EvC ciliary complex subunit 1)
- EVC2 (EvC ciliary complex subunit 2)
- MOSMO (modulator of smoothened)
- TMEM231 (transmembrane protein 231)

Further genes annotated to more specific terms (18):
- GUCA1C (guanylate cyclase activator 1C)
- EHD3 (EH domain containing 3)
- ROM1 (retinal outer segment membrane protein 1)
- CNGB1 (cyclic nucleotide gated channel subunit beta 1)
- RHO (rhodopsin)
- ANK3 (ankyrin 3)
- GNAT2 (G protein subunit alpha transducin 2)
- PDE6C (phosphodiesterase 6C)
- CDHR1 (cadherin related family member 1)
- PDE6A (phosphodiesterase 6A)
- PDE6G (phosphodiesterase 6G)
- GUCY2D (guanylate cyclase 2D, retinal)
- GUCA1A (guanylate cyclase activator 1A)
- PDE6H (phosphodiesterase 6H)
- GRK2 (G protein-coupled receptor kinase 2)
- PDE6B (phosphodiesterase 6B)
- MC4R (melanocortin 4 receptor)
- PRCD (photoreceptor disc component)
